# telomere maintenance via semi-conservative replication

Organism: Rattus norvegicus
Source: Gene Ontology annotations
Aspect: biological process
Evidence codes: IEA electronic annotation; ISO sequence orthology

The process in which telomeric DNA is synthesized semi-conservatively by the conventional replication machinery and telomeric accessory factors as part of cell cycle DNA replication.

Genes annotated directly (3):
- Dna2 (DNA replication helicase/nuclease 2): involved in, IEA
- Slc25a16 (solute carrier family 25 member 16): involved in, IEA
- Upf1 (UPF1, RNA helicase and ATPase): involved in, IEA; ISO

Further genes annotated to more specific terms (2):
Pcna, Rtel1

Identifier: GO:0032201
Parent terms: is a telomere maintenance; is a cell cycle process; part of nuclear DNA replication
Child terms with annotated genes: mitotic telomere maintenance via semi-conservative replication (2)
